TRIM24 (tripartite motif containing 24) (part 1 of 4)
Homo sapiens, TFLink, small- and large-scale evidence

Targets (14009):
A1BG, AAAS, AACS, AADAT, AAGAB, AAK1, AAMDC, AAMP, AANAT, AAR2, AARD, AARS1, AARS2, AARSD1, AASDH, AASDHPPT, AATF, ABAT, ABCA1, ABCA10, ABCA2, ABCA3, ABCA5, ABCA6, ABCA7,
ABCA8, ABCB1, ABCB10, ABCB4, ABCB6, ABCB7, ABCB8, ABCB9, ABCC1, ABCC10, ABCC11, ABCC12, ABCC3, ABCC4, ABCC5, ABCC8, ABCD1, ABCD2, ABCD3, ABCD4, ABCE1, ABCF1, ABCF2, ABCF3, ABCG1,
ABCG2, ABCG4, ABHD1, ABHD10, ABHD11, ABHD12, ABHD12B, ABHD13, ABHD14A, ABHD14A-ACY1, ABHD14B, ABHD15, ABHD16A, ABHD17A, ABHD17B, ABHD17C, ABHD18, ABHD2, ABHD3, ABHD4, ABHD5, ABHD6, ABHD8, ABI1, ABI2,
ABI3, ABITRAM, ABL1, ABL2, ABLIM2, ABLIM3, ABR, ABRACL, ABRAXAS1, ABRAXAS2, ABT1, ABTB1, ABTB2, ABTB3, ACAA1, ACAA2, ACACA, ACACB, ACAD10, ACAD11, ACAD8, ACAD9, ACADM, ACADS, ACADSB,
ACADVL, ACAP2, ACAP3, ACAT1, ACAT2, ACBD3, ACBD4, ACBD5, ACBD6, ACBD7, ACCS, ACD, ACE, ACER1, ACER2, ACER3, ACHE, ACIN1, ACKR1, ACKR2, ACLY, ACO1, ACO2, ACOT11, ACOT12,
ACOT13, ACOT2, ACOT4, ACOT7, ACOT8, ACOT9, ACOX1, ACOX2, ACOX3, ACOXL, ACP1, ACP2, ACP5, ACP6, ACP7, ACRBP, ACSF2, ACSF3, ACSL1, ACSL3, ACSL4, ACSL6, ACSM1, ACSM3, ACSM4,
ACSS2, ACSS3, ACTA1, ACTA2, ACTB, ACTG1, ACTL6A, ACTL6B, ACTL8, ACTMAP, ACTN1, ACTN3, ACTN4, ACTR10, ACTR1A, ACTR1B, ACTR2, ACTR3, ACTR3B, ACTR3C, ACTR5, ACTR6, ACTR8, ACVR1, ACVR1B,
ACVR1C, ACVR2A, ACVR2B, ACY1, ACYP1, ACYP2, ADA, ADAM10, ADAM11, ADAM12, ADAM15, ADAM17, ADAM22, ADAM23, ADAM28, ADAM33, ADAM9, ADAMDEC1, ADAMTS1, ADAMTS10, ADAMTS14, ADAMTS15, ADAMTS16, ADAMTS17, ADAMTS19,
ADAMTS20, ADAMTS3, ADAMTS5, ADAMTS7, ADAMTS9, ADAMTSL2, ADAMTSL3, ADAMTSL4, ADAMTSL5, ADAP1, ADAP2, ADAR, ADARB1, ADARB2, ADAT1, ADAT2, ADAT3, ADCK1, ADCK2, ADCK5, ADCY1, ADCY2, ADCY3, ADCY4, ADCY5,
ADCY6, ADCY7, ADCY9, ADCYAP1, ADCYAP1R1, ADD1, ADD2, ADD3, ADGB, ADGRA2, ADGRA3, ADGRB1, ADGRB2, ADGRB3, ADGRD1, ADGRE1, ADGRE2, ADGRE3, ADGRE5, ADGRF3, ADGRG1, ADGRG2, ADGRG3, ADGRG4, ADGRG5,
ADGRG6, ADGRG7, ADGRL1, ADGRL3, ADGRV1, ADH5, ADHFE1, ADI1, ADIPOR1, ADIPOR2, ADISSP, ADK, ADM, ADM2, ADNP, ADNP2, ADO, ADORA2A, ADORA2B, ADORA3, ADPGK, ADPRH, ADPRHL1, ADPRM, ADPRS,
ADRA1A, ADRA1B, ADRA1D, ADRA2A, ADRA2B, ADRA2C, ADRB1, ADRM1, ADSL, ADSS1, ADSS2, AEBP2, AEN, AFAP1, AFAP1L1, AFAP1L2, AFDN, AFF1, AFF2, AFF3, AFF4, AFG1L, AFG2A, AFG2B, AFG3L2,
AFMID, AFTPH, AGA, AGAP1, AGAP3, AGAP4, AGAP6, AGBL3, AGBL4, AGBL5, AGFG1, AGFG2, AGGF1, AGK, AGL, AGMO, AGO1, AGO2, AGO3, AGO4, AGPAT1, AGPAT2, AGPAT3, AGPAT4, AGPAT5,
AGPS, AGRN, AGT, AGTPBP1, AGTR1, AGTRAP, AGXT, AHCTF1, AHCY, AHCYL1, AHCYL2, AHDC1, AHI1, AHNAK, AHNAK2, AHRR, AHSA1, AHSA2P, AHSP, AIDA, AIF1, AIF1L, AIFM1, AIFM2, AIFM3,
AIG1, AIM2, AIMP1, AIMP2, AIP, AIRIM, AJAP1, AJM1, AJUBA, AK1, AK2, AK3, AK4, AK5, AK6, AK7, AK8, AK9, AKAIN1, AKAP1, AKAP10, AKAP11, AKAP12, AKAP13, AKAP17A,
AKAP19, AKAP3, AKAP5, AKAP7, AKAP8, AKAP8L, AKAP9, AKIP1, AKIRIN1, AKIRIN2, AKNA, AKNAD1, AKR1A1, AKR1B1, AKR1C1, AKR1C3, AKR1D1, AKR1E2, AKR7A2, AKT1, AKT1S1, AKT2, AKT3, AKTIP, ALAD,
ALAS1, ALCAM, ALDH16A1, ALDH18A1, ALDH1A2, ALDH1A3, ALDH1B1, ALDH1L2, ALDH2, ALDH3A1, ALDH3A2, ALDH3B1, ALDH3B2, ALDH4A1, ALDH5A1, ALDH6A1, ALDH9A1, ALDOA, ALDOC, ALG1, ALG10, ALG10B, ALG11, ALG12, ALG13,
ALG14, ALG1L2, ALG2, ALG3, ALG5, ALG6, ALG8, ALG9, ALK, ALKAL1, ALKAL2, ALKBH1, ALKBH2, ALKBH3, ALKBH4, ALKBH5, ALKBH6, ALKBH7, ALKBH8, ALMS1, ALOX12B, ALOX15, ALOX5, ALOX5AP, ALOXE3,
ALPK1, ALPL, ALS2, ALS2CL, ALX3, ALX4, ALYREF, AMACR, AMBP, AMBRA1, AMD1, AMDHD1, AMDHD2, AMER1, AMER3, AMFR, AMH, AMIGO1, AMIGO2, AMIGO3, AMMECR1L, AMN, AMN1, AMOT, AMOTL1,
AMOTL2, AMPD2, AMPD3, AMZ2, ANAPC1, ANAPC10, ANAPC11, ANAPC13, ANAPC16, ANAPC2, ANAPC4, ANAPC5, ANAPC7, ANG, ANGEL1, ANGEL2, ANGPTL2, ANGPTL4, ANGPTL6, ANK1, ANK3, ANKAR, ANKDD1A, ANKDD1B, ANKEF1,
ANKFY1, ANKH, ANKHD1, ANKHD1-EIF4EBP3, ANKIB1, ANKLE1, ANKLE2, ANKMY1, ANKMY2, ANKRA2, ANKRD10, ANKRD11, ANKRD12, ANKRD13A, ANKRD13B, ANKRD13C, ANKRD13C-DT, ANKRD13D, ANKRD16, ANKRD17, ANKRD18A, ANKRD18B, ANKRD2, ANKRD20A1, ANKRD20A2P,
ANKRD20A3P, ANKRD20A4P, ANKRD20A8P, ANKRD22, ANKRD23, ANKRD24, ANKRD26, ANKRD27, ANKRD28, ANKRD29, ANKRD31, ANKRD33B, ANKRD34A, ANKRD34B, ANKRD36, ANKRD36B, ANKRD36C, ANKRD37, ANKRD39, ANKRD40, ANKRD42, ANKRD44, ANKRD46, ANKRD49, ANKRD50,
ANKRD52, ANKRD54, ANKRD55, ANKRD6, ANKRD60, ANKRD62, ANKRD63, ANKRD65, ANKRD9, ANKS1A, ANKS1B, ANKS3, ANKS6, ANKUB1, ANKZF1, ANLN, ANO1, ANO10, ANO2, ANO3, ANO4, ANO5, ANO6, ANO8, ANO9,
ANP32A, ANP32B, ANP32E, ANPEP, ANTKMT, ANTXR1, ANTXR2, ANTXRL, ANXA1, ANXA11, ANXA2, ANXA2R, ANXA4, ANXA5, ANXA6, ANXA7, AOAH, AOC1, AOPEP, AP1AR, AP1B1, AP1G1, AP1G2, AP1M1, AP1M2,
AP1S1, AP1S2, AP1S3, AP2A1, AP2A2, AP2B1, AP2M1, AP2S1, AP3B1, AP3B2, AP3D1, AP3M1, AP3M2, AP3S1, AP3S2, AP4B1, AP4E1, AP4M1, AP4S1, AP5B1, AP5M1, AP5S1, AP5Z1, APAF1, APBA1,
APBA2, APBA3, APBB1, APBB1IP, APBB2, APBB3, APC, APC2, APCDD1, APEH, APEX1, APEX2, APH1A, APH1B, API5, APIP, APLF, APLN, APLP1, APLP2, APMAP, APOBEC3B, APOBEC3C, APOBEC3D, APOBR,
APOC2, APOL2, APOL6, APOLD1, APOM, APOO, APOOL, APP, APPBP2, APPL1, APPL2, APRT, APTX, AQP11, AQP2, AQP3, AQP4, AQP5, AQP6, AQP8, AQR, AR, ARAF, ARAP1, ARAP2,
ARAP3, ARB2A, ARC, ARCN1, AREG, AREL1, ARF1, ARF3, ARF4, ARF5, ARF6, ARFGAP1, ARFGAP2, ARFGAP3, ARFGEF1, ARFGEF2, ARFGEF3, ARFIP1, ARFIP2, ARFRP1, ARG2, ARGLU1, ARHGAP1, ARHGAP10, ARHGAP11A,
ARHGAP11B, ARHGAP12, ARHGAP15, ARHGAP17, ARHGAP18, ARHGAP19, ARHGAP20, ARHGAP21, ARHGAP22, ARHGAP23, ARHGAP24, ARHGAP25, ARHGAP26, ARHGAP27, ARHGAP28, ARHGAP29, ARHGAP30, ARHGAP31, ARHGAP32, ARHGAP33, ARHGAP4, ARHGAP40, ARHGAP42, ARHGAP44, ARHGAP45,
ARHGAP5, ARHGAP8, ARHGAP9, ARHGDIA, ARHGDIB, ARHGDIG, ARHGEF1, ARHGEF10, ARHGEF10L, ARHGEF11, ARHGEF12, ARHGEF16, ARHGEF17, ARHGEF18, ARHGEF19, ARHGEF2, ARHGEF26, ARHGEF28, ARHGEF3, ARHGEF35, ARHGEF37, ARHGEF39, ARHGEF4, ARHGEF40, ARHGEF6,
ARHGEF7, ARHGEF9, ARID1A, ARID1B, ARID2, ARID3A, ARID3B, ARID3C, ARID4A, ARID4B, ARID5A, ARID5B, ARIH1, ARIH2, ARIH2OS, ARK2C, ARK2N, ARL1, ARL11, ARL13B, ARL14EP, ARL14EPL, ARL15, ARL16, ARL2,
ARL2-SNX15, ARL2BP, ARL3, ARL4A, ARL4C, ARL4D, ARL5A, ARL5B, ARL5C, ARL6, ARL6IP1, ARL6IP4, ARL6IP5, ARL6IP6, ARL8A, ARL8B, ARLN, ARMC1, ARMC10, ARMC2, ARMC5, ARMC6, ARMC7, ARMC8, ARMC9,
ARMCX3, ARMCX5, ARMH1, ARMH3, ARMH4, ARNT, ARNT2, ARPC1A, ARPC1B, ARPC2, ARPC3, ARPC4, ARPC4-TTLL3, ARPC5, ARPC5L, ARPIN, ARPIN-AP3S2, ARPP19, ARPP21, ARRB1, ARRB2, ARRDC1, ARRDC2, ARRDC3, ARRDC4,
ARSA, ARSD, ARSG, ARSI, ARSJ, ARSK, ART1, ART4, ART5, ARTN, ARV1, ARVCF, ASAH1, ASAH2B, ASAP1, ASAP2, ASAP3, ASB1, ASB13, ASB14, ASB16, ASB2, ASB3, ASB6, ASB7,
ASB8, ASCC1, ASCC2, ASCC3, ASCL1, ASCL2, ASCL5, ASDURF, ASF1A, ASF1B, ASGR2, ASH1L, ASH2L, ASIC1, ASIC2, ASIC3, ASIC4, ASL, ASMTL, ASNS, ASNSD1, ASPG, ASPH, ASPHD1, ASPHD2,
ASPM, ASPNAT, ASPSCR1, ASRGL1, ASS1, ASTE1, ASTL, ASTN2, ASXL1, ASXL2, ATAD1, ATAD2, ATAD2B, ATAD3A, ATAD3B, ATAD5, ATAT1, ATE1, ATF1, ATF2, ATF3, ATF4, ATF5, ATF6, ATF6B,
ATF7, ATF7-NPFF, ATF7IP, ATF7IP2, ATG10, ATG101, ATG12, ATG13, ATG14, ATG16L1, ATG16L2, ATG2A, ATG2B, ATG3, ATG4A, ATG4B, ATG4C, ATG4D, ATG5, ATG7, ATG9A, ATG9B, ATIC, ATL1, ATL2,
ATL3, ATM, ATMIN, ATN1, ATOH8, ATOSA, ATOSB, ATOX1, ATP10A, ATP10D, ATP11A, ATP11B, ATP11C, ATP12A, ATP13A1, ATP13A2, ATP13A3, ATP13A4, ATP1A1, ATP1A3, ATP1B1, ATP1B3, ATP23, ATP2A1, ATP2A2,
ATP2A3, ATP2B1, ATP2B2, ATP2B4, ATP2C1, ATP2C2, ATP5F1A, ATP5F1B, ATP5F1C, ATP5F1D, ATP5F1E, ATP5IF1, ATP5MC1, ATP5MC2, ATP5MC3, ATP5ME, ATP5MF, ATP5MF-PTCD1, ATP5MG, ATP5MGL, ATP5MJ, ATP5MK, ATP5PB, ATP5PD, ATP5PF,
ATP5PO, ATP6AP1, ATP6AP1L, ATP6AP2, ATP6V0A1, ATP6V0A2, ATP6V0B, ATP6V0C, ATP6V0D1, ATP6V0E1, ATP6V0E2, ATP6V1A, ATP6V1B1, ATP6V1B2, ATP6V1C1, ATP6V1C2, ATP6V1D, ATP6V1E2, ATP6V1F, ATP6V1G1, ATP6V1G2, ATP6V1G2-DDX39B, ATP6V1H, ATP7A, ATP7B,
ATP8A1, ATP8A2, ATP8B1, ATP8B2, ATP8B3, ATP8B4, ATP9A, ATP9B, ATPAF1, ATPAF2, ATPSCKMT, ATR, ATRAID, ATRIP, ATRN, ATRNL1, ATRX, ATXN1, ATXN10, ATXN1L, ATXN2, ATXN2L, ATXN3, ATXN7, ATXN7L1,
ATXN7L2, ATXN7L3, ATXN7L3B, AUH, AUNIP, AUP1, AURKA, AURKAIP1, AURKB, AUTS2, AVEN, AVIL, AVL9, AVPI1, AVPR1B, AVPR2, AXDND1, AXIN1, AXIN2, AXL, AZI2, AZIN1, AZIN2, AZU1, B2M,
B3GALNT2, B3GALT4, B3GALT5, B3GALT6, B3GAT1, B3GAT2, B3GAT3, B3GLCT, B3GNT2, B3GNT4, B3GNT5, B3GNT8, B4GALNT1, B4GALNT3, B4GALNT4, B4GALT1, B4GALT2, B4GALT3, B4GALT4, B4GALT5, B4GALT6, B4GALT7, B4GAT1, B9D1, B9D2,
BAALC, BABAM2, BACE1, BACE2, BACH1, BACH2, BAD, BAG1, BAG2, BAG3, BAG4, BAG5, BAG6, BAHCC1, BAHD1, BAIAP2, BAIAP2L1, BAIAP3, BAK1, BAMBI, BANF1, BANK1, BANP, BAP1, BAP18,
BARD1, BARHL1, BARHL2, BARX2, BASP1, BATF3, BAX, BAZ1A, BAZ1B, BAZ2A, BAZ2B, BBC3, BBIP1, BBLN, BBOF1, BBS1, BBS10, BBS12, BBS2, BBS4, BBS5, BBS7, BBS9, BBX, BCAM,
BCAN, BCAP29, BCAP31, BCAR1, BCAR3, BCAS1, BCAS3, BCAS4, BCAT1, BCAT2, BCCIP, BCDIN3D, BCKDHA, BCKDHB, BCKDK, BCL10, BCL11A, BCL11B, BCL2, BCL2L1, BCL2L10, BCL2L11, BCL2L12, BCL2L13, BCL2L2,
BCL3, BCL6, BCL6B, BCL7A, BCL7B, BCL7C, BCL9, BCL9L, BCLAF1, BCOR, BCORL1, BCR, BCS1L, BDH1, BDH2, BDKRB2, BDNF, BDP1, BEAN1, BECN1, BEGAIN, BEND3, BEND4, BEND5, BEND6,
BEND7, BEST1, BEST2, BEST3, BET1, BET1L, BEX2, BEX3, BEX4, BFAR, BFSP1, BGLAP, BHLHA15, BHLHA9, BHLHE22, BHLHE23, BHLHE40, BHLHE41, BHMT2, BICC1, BICD1, BICD2, BICDL1, BICDL2, BICRA,
BICRAL, BID, BIK, BIN1, BIN2, BIN3, BIRC2, BIRC3, BIRC5, BIRC6, BIVM, BIVM-ERCC5, BKGD, BLCAP, BLK, BLM, BLMH, BLNK, BLOC1S1, BLOC1S2, BLOC1S3, BLOC1S4, BLOC1S5, BLOC1S5-TXNDC5, BLOC1S6,
BLTP1, BLTP2, BLTP3A, BLTP3B, BLVRA, BLVRB, BLZF1, BMAL1, BMAL2, BMERB1, BMF, BMI1, BMP1, BMP2, BMP2K, BMP4, BMP6, BMP7, BMP8A, BMP8B, BMPER, BMPR1A, BMPR1B, BMPR2, BMS1,
BNC1, BNC2, BNIP1, BNIP2, BNIP3, BNIP3L, BOC, BOD1, BOD1L1, BOLA1, BOLA3, BOLL, BOP1, BORA, BORCS5, BORCS7, BORCS7-ASMT, BORCS8, BPGM, BPHL, BPI, BPNT1, BPNT2, BPTF, BRAF,
BRAP, BRAT1, BRCA1, BRCA2, BRCC3, BRD1, BRD10, BRD2, BRD3, BRD3OS, BRD4, BRD7, BRD8, BRD9, BRF1, BRF2, BRI3, BRI3BP, BRINP1, BRINP2, BRINP3, BRIP1, BRIX1, BRK1, BRME1,
BRMS1, BRMS1L, BROX, BRPF1, BRPF3, BRSK1, BRSK2, BRWD1, BRWD3, BSCL2, BSDC1, BSG, BSN, BSPRY, BST1, BST2, BSX, BTAF1, BTBD1, BTBD10, BTBD17, BTBD19, BTBD2, BTBD3, BTBD6,
BTBD7, BTBD8, BTBD9, BTC, BTD, BTF3, BTF3L4, BTG1, BTG2, BTG3, BTG4, BTK, BTN2A1, BTN2A2, BTN3A3, BTNL9, BTRC, BUB1, BUB1B, BUB3, BUD13, BUD23, BUD31, BYSL, BZW1,
BZW2, C10orf143, C10orf53, C10orf62, C11orf21, C11orf24, C11orf42, C11orf52, C11orf68, C11orf71, C11orf91, C11orf96, C11orf97, C11orf98, C12orf42, C12orf43, C12orf56, C12orf57, C12orf60, C12orf76, C13orf46, C14orf119, C14orf132, C14orf39, C14orf93,
C15orf40, C15orf61, C16orf46, C16orf54, C16orf86, C16orf95, C17orf100, C17orf107, C17orf113, C17orf58, C17orf67, C17orf75, C18orf21, C18orf32, C18orf54, C19orf12, C19orf25, C19orf38, C19orf44, C19orf47, C19orf48P, C19orf53, C19orf67, C19orf73, C1GALT1,
C1GALT1C1, C1orf122, C1orf141, C1orf159, C1orf162, C1orf167, C1orf174, C1orf198, C1orf21, C1orf210, C1orf216, C1orf232, C1orf35, C1orf50, C1orf52, C1orf53, C1orf56, C1orf74, C1QA, C1QBP, C1QL1, C1QL4, C1QTNF1, C1QTNF12, C1QTNF6,
C1QTNF8, C1R, C1RL, C1S, C2, C20orf203, C20orf204, C20orf96, C21orf58, C21orf91, C22orf23, C22orf39, C22orf42, C22orf46P, C2CD2, C2CD2L, C2CD3, C2CD4A, C2CD4C, C2CD5, C2orf15, C2orf42, C2orf68, C2orf69, C2orf72,
C2orf76, C2orf81, C2orf92, C3, C3AR1, C3orf18, C3orf38, C3orf52, C3orf62, C3orf70, C3orf80, C3orf85, C3orf86P, C4orf33, C4orf36, C4orf46, C5, C5AR2, C5orf15, C5orf22, C5orf24, C5orf34, C5orf63, C6orf120, C6orf132,
C6orf136, C6orf47, C6orf52, C6orf62, C6orf89, C7orf25, C7orf57, C8G, C8orf33, C8orf34, C8orf44, C8orf58, C8orf74, C8orf76, C8orf82, C8orf88, C9, C9orf152, C9orf40, C9orf43, C9orf72, C9orf78, C9orf85, CA1, CA10,
CA11, CA12, CA13, CA2, CA4, CA8, CAAP1, CAB39, CAB39L, CABCOCO1, CABIN1, CABLES1, CABLES2, CABP1, CABP2, CABP4, CABP7, CACFD1, CACHD1, CACNA1A, CACNA1B, CACNA1C, CACNA1D, CACNA1E, CACNA1F,
CACNA1G, CACNA1H, CACNA1S, CACNA2D1, CACNA2D2, CACNA2D3, CACNA2D4, CACNB1, CACNB2, CACNB3, CACNG2, CACNG4, CACNG5, CACNG7, CACNG8, CACTIN, CACUL1, CACYBP, CAD, CADM1, CADM2, CADM4, CADPS, CADPS2, CAGE1,
CALB1, CALB2, CALCB, CALCOCO1, CALCOCO2, CALCRL, CALD1, CALHM2, CALHM5, CALM1, CALM2, CALM3, CALML4, CALR, CALR3, CALU, CAMK1, CAMK1D, CAMK2B, CAMK2D, CAMK2G, CAMK2N1, CAMK2N2, CAMKK1, CAMKK2,
CAMKMT, CAMKV, CAMLG, CAMP, CAMSAP1, CAMSAP2, CAMSAP3, CAMTA1, CAMTA2, CAND1, CAND2, CANT1, CANX, CAP1, CAPG, CAPN1, CAPN10, CAPN11, CAPN12, CAPN14, CAPN15, CAPN3, CAPN5, CAPN7, CAPNS1,
CAPRIN1, CAPRIN2, CAPS, CAPS2, CAPZA1, CAPZA2, CAPZB, CARD10, CARD14, CARD19, CARD8, CARF, CARHSP1, CARINH, CARM1, CARMIL1, CARMIL2, CARMIL3, CARNMT1, CARNS1, CARS1, CARS2, CASC3, CASD1, CASK,
CASKIN1, CASKIN2, CASP1, CASP2, CASP3, CASP6, CASP7, CASP8, CASP9, CASS4, CAST, CASTOR1, CASTOR2, CASTOR3P, CASZ1, CAT, CATIP, CATSPERD, CATSPERE, CATSPERG, CATSPERQ, CATSPERT, CATSPERZ, CAV1, CAV2,
CAVIN1, CAVIN3, CBARP, CBFA2T2, CBFA2T3, CBFB, CBL, CBLB, CBLL1, CBLN2, CBLN3, CBR1, CBR3, CBR4, CBX1, CBX2, CBX3, CBX4, CBX5, CBX6, CBX7, CBX8, CBY1, CC2D1A, CC2D1B,
CC2D2B, CCAR1, CCAR2, CCDC102A, CCDC102B, CCDC106, CCDC107, CCDC110, CCDC112, CCDC117, CCDC12, CCDC120, CCDC121, CCDC122, CCDC124, CCDC125, CCDC126, CCDC127, CCDC13, CCDC134, CCDC136, CCDC137, CCDC138, CCDC14, CCDC140,
CCDC142, CCDC144A, CCDC144NL, CCDC146, CCDC148, CCDC149, CCDC15, CCDC150, CCDC152, CCDC154, CCDC157, CCDC159, CCDC160, CCDC163, CCDC169, CCDC171, CCDC174, CCDC18, CCDC180, CCDC183, CCDC184, CCDC185, CCDC186, CCDC187, CCDC191,
CCDC194, CCDC22, CCDC24, CCDC25, CCDC28A, CCDC28A-AS1, CCDC28B, CCDC3, CCDC30, CCDC33, CCDC34, CCDC38, CCDC39, CCDC40, CCDC42, CCDC43, CCDC47, CCDC50, CCDC51, CCDC57, CCDC59, CCDC6, CCDC62, CCDC63, CCDC66,
CCDC68, CCDC69, CCDC7, CCDC71, CCDC71L, CCDC74A, CCDC77, CCDC78, CCDC82, CCDC83, CCDC85A, CCDC85B, CCDC85C, CCDC86, CCDC87, CCDC88A, CCDC88B, CCDC88C, CCDC9, CCDC90B, CCDC91, CCDC92, CCDC93, CCDC97, CCDC9B,
CCER2, CCHCR1, CCKBR, CCL24, CCL25, CCL27, CCL28, CCL3, CCL3L1, CCL4, CCL4L1, CCL5, CCM2, CCM2L, CCN1, CCN2, CCN3, CCN5, CCNA2, CCNB1, CCNB1IP1, CCNB2, CCNC, CCND1, CCND2,
CCND3, CCNDBP1, CCNE1, CCNE2, CCNF, CCNG1, CCNG2, CCNH, CCNI, CCNI2, CCNJ, CCNK, CCNL1, CCNL2, CCNO, CCNP, CCNQ, CCNT1, CCNT2, CCNY, CCNYL1, CCP110, CCPG1, CCR1, CCR10,
CCR4, CCRL2, CCS, CCSAP, CCSER1, CCSER2, CCT2, CCT3, CCT4, CCT5, CCT6A, CCT6B, CCT7, CCT8, CCZ1, CCZ1B, CD101, CD151, CD163, CD163L1, CD164, CD164L2, CD177, CD1D, CD226,
CD24, CD244, CD274, CD276, CD2AP, CD2BP2, CD300A, CD300C, CD300LF, CD300LG, CD302, CD320, CD33, CD34, CD36, CD37, CD3D, CD4, CD44, CD46, CD47, CD48, CD53, CD55, CD58,
CD59, CD5L, CD6, CD63, CD68, CD72, CD81, CD82, CD83, CD84, CD86, CD8A, CD9, CD93, CD99, CD99L2, CDADC1, CDAN1, CDC123, CDC14A, CDC14B, CDC16, CDC20, CDC20B, CDC25A,
CDC25B, CDC25C, CDC26, CDC27, CDC34, CDC37, CDC37L1, CDC40, CDC42, CDC42BPA, CDC42BPB, CDC42BPG, CDC42EP1, CDC42EP2, CDC42EP3, CDC42EP4, CDC42SE1, CDC42SE2, CDC45, CDC50A, CDC6, CDC7, CDC73, CDCA2, CDCA3,
CDCA4, CDCA5, CDCA7, CDCA7L, CDCA8, CDCP1, CDCP2, CDH1, CDH15, CDH2, CDH22, CDH23, CDH24, CDH3, CDH4, CDH7, CDHR1, CDHR2, CDHR3, CDIN1, CDIP1, CDIPT, CDK1, CDK10, CDK11A,
CDK11B, CDK12, CDK13, CDK14, CDK16, CDK17, CDK18, CDK19, CDK2, CDK20, CDK2AP1, CDK2AP2, CDK3, CDK4, CDK5, CDK5R1, CDK5RAP1, CDK5RAP2, CDK5RAP3, CDK6, CDK7, CDK8, CDK9, CDKAL1, CDKL1,
CDKL2, CDKL3, CDKL5, CDKN1A, CDKN1B, CDKN1C, CDKN2A, CDKN2AIP, CDKN2B, CDKN2C, CDKN2D, CDKN3, CDNF, CDON, CDPF1, CDR2, CDR2L, CDS1, CDS2, CDT1, CDV3, CDX1, CDYL, CDYL2, CEACAM19,
CEACAM5, CEACAM7, CEBPA, CEBPB, CEBPD, CEBPE, CEBPG, CEBPZ, CECR2, CELF1, CELF2, CELF3, CELF4, CELF5, CELF6, CELSR1, CELSR2, CELSR3, CEMIP, CEMIP2, CEMP1, CENATAC, CEND1, CENPA, CENPB,
CENPBD1P, CENPC, CENPE, CENPF, CENPH, CENPK, CENPL, CENPM, CENPN, CENPO, CENPP, CENPQ, CENPS, CENPS-CORT, CENPT, CENPU, CENPV, CENPW, CENPX, CEP104, CEP112, CEP120, CEP126, CEP128, CEP131,
CEP135, CEP15, CEP152, CEP162, CEP164, CEP170, CEP170B, CEP19, CEP192, CEP20, CEP250, CEP290, CEP295, CEP350, CEP41, CEP43, CEP44, CEP55, CEP57, CEP57L1, CEP63, CEP68, CEP70, CEP72, CEP76,
CEP78, CEP83, CEP85, CEP85L, CEP89, CEP95, CEP97, CEPT1, CERCAM, CERK, CERS1, CERS2, CERS4, CERS5, CERS6, CERT1, CES1, CES2, CES4A, CETN1, CETN2, CETN3, CFAP107, CFAP119, CFAP144,
CFAP157, CFAP184, CFAP20, CFAP206, CFAP20DC, CFAP210, CFAP221, CFAP251, CFAP263, CFAP276, CFAP298, CFAP298-TCP10L, CFAP300, CFAP36, CFAP410, CFAP418, CFAP43, CFAP45, CFAP46, CFAP52, CFAP53, CFAP54, CFAP57, CFAP58, CFAP61,
CFAP65, CFAP68, CFAP69, CFAP73, CFAP74, CFAP77, CFAP90, CFAP91, CFAP92, CFAP96, CFAP97, CFAP97D1, CFAP99, CFB, CFD, CFDP1, CFH, CFL1, CFL2, CFLAR, CFP, CGAS, CGB7, CGGBP1, CGN,
CGNL1, CGREF1, CGRRF1, CHAC1, CHAC2, CHAD, CHAF1A, CHAF1B, CHAMP1, CHAT, CHCHD1, CHCHD10, CHCHD2, CHCHD3, CHCHD4, CHCHD5, CHCHD6, CHCHD7, CHCT1, CHD1, CHD1L, CHD2, CHD3, CHD4, CHD5,
CHD6, CHD7, CHD8, CHD9, CHDH, CHEK1, CHEK2, CHERP, CHFR, CHGB, CHI3L1, CHIC1, CHIC2, CHID1, CHIT1, CHKA, CHKB, CHKB-CPT1B, CHLSN, CHML, CHMP1A, CHMP1B, CHMP2A, CHMP2B, CHMP3,
CHMP4A, CHMP4B, CHMP4C, CHMP5, CHMP6, CHMP7, CHN1, CHN2, CHORDC1, CHP1, CHPF, CHPF2, CHPT1, CHRAC1, CHRD, CHRDL1, CHRDL2, CHRM1, CHRM3, CHRNA10, CHRNA4, CHRNA5, CHRNA7, CHRNB2, CHRNB4,
CHRND, CHRNE, CHST1, CHST10, CHST11, CHST12, CHST13, CHST14, CHST15, CHST2, CHST3, CHST4, CHST7, CHST8, CHST9, CHSY1, CHSY3, CHTF18, CHTF8, CHTOP, CHUK, CHURC1-FNTB, CIAO1, CIAO2A, CIAO2B,
CIAO3, CIAPIN1, CIB1, CIB2, CIBAR1, CIC, CIDEB, CIITA, CILK1, CILP, CILP2, CIMAP1B, CIMIP2C, CIMIP5, CIMIP6, CINP, CIP2A, CIPC, CIRBP, CIROZ, CIRSR, CISD1, CISD2, CISD3, CISH,
CIT, CITED1, CITED2, CITED4, CIZ1, CKAP2, CKAP2L, CKAP4, CKAP5, CKB, CKLF, CKLF-CMTM1, CKM, CKS1B, CKS2, CLASP1, CLASP2, CLASRP, CLBA1, CLCC1, CLCN2, CLCN3, CLCN4, CLCN5, CLCN6,
CLCN7, CLDN1, CLDN11, CLDN12, CLDN16, CLDN23, CLDN3, CLDN4, CLDN6, CLDN7, CLDN8, CLDND1, CLDND2, CLEC10A, CLEC11A, CLEC12A, CLEC16A, CLEC2D, CLEC2L, CLEC3A, CLEC4C, CLEC4G, CLEC7A, CLGN, CLHC1,
CLIC1, CLIC4, CLIC5, CLINT1, CLIP1, CLIP2, CLIP4, CLK1, CLK2, CLK3, CLK4, CLMB, CLMN, CLMP, CLN3, CLN5, CLN6, CLN8, CLNS1A, CLOCK, CLP1, CLPB, CLPP, CLPS, CLPTM1,
CLPTM1L, CLPX, CLSPN, CLSTN1, CLSTN2, CLTA, CLTB, CLTC, CLTCL1, CLU, CLUH, CLUL1, CLYBL, CMAS, CMBL, CMC1, CMC2, CMC4, CMIP, CMKLR2, CMPK1, CMPK2, CMSS1, CMTM2, CMTM3,
CMTM4, CMTM7, CMTM8, CMTR1, CMTR2, CNBD2, CNBP, CNDP1, CNDP2, CNEP1R1, CNGA1, CNGA4, CNGB1, CNIH1, CNIH2, CNIH3, CNIH4, CNKSR1, CNKSR2, CNKSR3, CNN2, CNN3, CNNM1, CNNM2, CNNM3,
CNNM4, CNOT1, CNOT10, CNOT11, CNOT12, CNOT2, CNOT3, CNOT4, CNOT6, CNOT6L, CNOT7, CNOT8, CNOT9, CNP, CNPPD1, CNPY2, CNPY4, CNR1, CNR2, CNST, CNTD1, CNTFR, CNTLN, CNTN2, CNTN4,
CNTN5, CNTNAP1, CNTNAP2, CNTNAP3C, CNTNAP5, CNTRL, CNTROB, COA1, COA3, COA4, COA5, COA6, COA7, COA8, COASY, COBL, COBLL1, COCH, COG1, COG2, COG3, COG4, COG5, COG6, COG7,
COG8, COIL, COL11A2, COL12A1, COL13A1, COL16A1, COL18A1, COL19A1, COL1A1, COL20A1, COL22A1, COL23A1, COL24A1, COL25A1, COL27A1, COL4A2, COL4A3, COL4A4, COL4A5, COL4A6, COL5A1, COL6A1, COL6A2, COL7A1, COL8A2,
COL9A1, COL9A2, COL9A3, COLEC11, COLEC12, COLGALT1, COLGALT2, COMMD1, COMMD10, COMMD2, COMMD3, COMMD3-BMI1, COMMD4, COMMD5, COMMD6, COMMD7, COMMD8, COMMD9, COMT, COMTD1, COP1, COPA, COPB1, COPB2, COPE,
COPG1, COPG2, COPRS, COPS2, COPS3, COPS4, COPS5, COPS6, COPS7A, COPS7B, COPS8, COPS9, COPZ1, COQ10A, COQ10B, COQ2, COQ3, COQ4, COQ5, COQ6, COQ7, COQ8A, COQ8B, COQ9, CORO1A,
CORO1B, CORO1C, CORO2A, CORO2B, CORO6, CORO7, CORO7-PAM16, COTL1, COX10, COX11, COX14, COX15, COX16, COX17, COX18, COX19, COX20, COX4I1, COX5A, COX5B, COX6A1, COX6B1, COX6C, COX7A2, COX7A2L,
COX7B, COX7C, COX8A, COX8C, COXFA4, COXFA4L2, COXFA4L3, CP, CPA6, CPAP, CPB2, CPD, CPE, CPEB1, CPEB2, CPEB3, CPEB4, CPED1, CPLANE1, CPLANE2, CPLX1, CPLX2, CPLX3, CPM, CPN2,
CPNE1, CPNE2, CPNE3, CPNE5, CPNE7, CPNE8, CPNE9, CPOX, CPPED1, CPQ, CPS1, CPSF1, CPSF2, CPSF3, CPSF4, CPSF4L, CPSF6, CPSF7, CPT1A, CPT1B, CPT1C, CPT2, CPTP, CPVL, CPXM1,
CR1, CR2, CRABP1, CRACD, CRACDL, CRACR2A, CRACR2B, CRADD, CRAMP1, CRAT, CRB3, CRBN, CRCP, CREB1, CREB3, CREB3L2, CREB3L3, CREB3L4, CREB5, CREBBP, CREBL2, CREBRF, CREBZF, CREG1, CREG2,
CRELD1, CRELD2, CREM, CRHR1, CRIM1, CRIP1, CRIP2, CRIP3, CRIPAK, CRIPT, CRISP1, CRISPLD1, CRISPLD2, CRK, CRKL, CRLF1, CRLF2, CRLF3, CRLS1, CRMP1, CRNKL1, CROT, CRPPA, CRTAC1, CRTAM,
CRTAP, CRTC1, CRTC2, CRTC3, CRY1, CRY2, CRYAB, CRYBG1, CRYBG2, CRYBG3, CRYGD, CRYGN, CRYL1, CRYM, CRYZ, CRYZL1, CS, CSAD, CSDE1, CSE1L, CSF2RA, CSF2RB, CSF3R, CSGALNACT1, CSGALNACT2,
CSH2, CSK, CSKMT, CSMD1, CSMD3, CSNK1A1, CSNK1D, CSNK1E, CSNK1G1, CSNK1G2, CSNK1G3, CSNK2A1, CSNK2A2, CSNK2B, CSPG5, CSPP1, CSRNP1, CSRNP2, CSRP1, CSRP3, CST3, CST7, CSTA, CSTB, CSTF1,
CSTF2, CSTF2T, CSTF3, CSTPP1, CT45A10, CT62, CTBP1, CTBP2, CTBS, CTC1, CTCF, CTCFL, CTDNEP1, CTDP1, CTDSP1, CTDSP2, CTDSPL, CTDSPL2, CTH, CTHRC1, CTIF, CTNNA1, CTNNA2, CTNNAL1, CTNNB1,
CTNNBIP1, CTNNBL1, CTNND2, CTNS, CTPS1, CTPS2, CTR9, CTSA, CTSB, CTSC, CTSD, CTSG, CTSH, CTSS, CTSV, CTSZ, CTTN, CTTNBP2, CTTNBP2NL, CTU1, CTU2, CTXN1, CTXN2, CTXND1, CUEDC1,
CUEDC2, CUL1, CUL2, CUL3, CUL4A, CUL4B, CUL5, CUL7, CUL9, CUTA, CUTC, CUX1, CWC15, CWC22, CWC25, CWC27, CWF19L1, CWF19L2, CWH43, CXADR, CXCL12, CXCL16, CXCL2, CXCL8, CXCR2,
CXCR3, CXCR4, CXorf38, CXorf58, CXXC1, CXXC4, CXXC5, CYB561, CYB561A3, CYB561D1, CYB561D2, CYB5A, CYB5B, CYB5D1, CYB5D2, CYB5R1, CYB5R2, CYB5R3, CYB5R4, CYB5R5, CYBA, CYBC1, CYBRD1, CYC1, CYCS,
CYFIP1, CYFIP2, CYGB, CYLD, CYP11A1, CYP17A1, CYP1A1, CYP1B1, CYP20A1, CYP24A1, CYP26A1, CYP26B1, CYP27C1, CYP2D6, CYP2E1, CYP2J2, CYP2R1, CYP2S1, CYP2U1, CYP2W1, CYP39A1, CYP3A43, CYP46A1, CYP4B1, CYP4F12,
CYP4F22, CYP4V2, CYP51A1, CYP7B1, CYREN, CYRIA, CYRIB, CYSLTR1, CYSRT1, CYSTM1, CYTH1, CYTH2, CYTH3, CYTH4, CYTIP, CZIB, D2HGDH, DAAM1, DAAM2, DAB1, DAB2, DAB2IP, DACH1, DACH2, DACT3,
DAD1, DAG1, DAGLA, DAGLB, DALRD3, DAO, DAP, DAP3, DAPK1, DAPK2, DAPK3, DARS1, DARS2, DAXX, DAZAP1, DAZAP2, DAZL, DBF4, DBF4B, DBI, DBN1, DBNDD1, DBNDD2, DBNL, DBP,
DBR1, DBT, DBX2, DCAF1, DCAF10, DCAF11, DCAF12, DCAF13, DCAF15, DCAF16, DCAF17, DCAF4, DCAF4L2, DCAF5, DCAF6, DCAF7, DCAF8, DCAKD, DCBLD1, DCBLD2, DCDC2, DCHS1, DCK, DCLK1, DCLK2,
DCLRE1A, DCLRE1B, DCLRE1C, DCP1A, DCP1B, DCP2, DCPH1, DCPS, DCTD, DCTN1, DCTN2, DCTN4, DCTN5, DCTN6, DCTPP1, DCUN1D1, DCUN1D2, DCUN1D3, DCUN1D4, DCUN1D5, DCXR, DDA1, DDAH1, DDAH2, DDB1,
DDB2, DDHD1, DDHD2, DDI2, DDIAS, DDIT3, DDIT4, DDN, DDO, DDOST, DDR1, DDRGK1, DDX1, DDX10, DDX11, DDX17, DDX18, DDX19A, DDX19B, DDX20, DDX21, DDX23, DDX24, DDX25, DDX27,
DDX28, DDX31, DDX39A, DDX39B, DDX3X, DDX4, DDX41, DDX42, DDX43, DDX46, DDX47, DDX49, DDX5, DDX50, DDX51, DDX52, DDX54, DDX55, DDX56, DDX59, DDX6, DDX60, DDX60L, DEAF1, DECR1,
DECR2, DEDD, DEDD2, DEF6, DEF8, DEFB1, DEGS1, DEGS2, DEK, DELE1, DENND10, DENND11, DENND1A, DENND1B, DENND1C, DENND2A, DENND2B, DENND2C, DENND2D, DENND3, DENND4A, DENND4B, DENND4C, DENND5A, DENND5B,
DENND6A, DENND6B, DENR, DEPDC1, DEPDC1B, DEPDC4, DEPDC5, DEPDC7, DEPP1, DEPTOR, DERA, DERL1, DERL2, DERL3, DERPC, DESI1, DESI2, DET1, DEXI, DFFA, DFFB, DGAT1, DGAT2, DGCR2, DGCR6L,
DGCR8, DGKA, DGKD, DGKE, DGKG, DGKH, DGKI, DGKQ, DGKZ, DGLUCY, DGUOK, DHCR24, DHCR7, DHDDS, DHDH, DHFR, DHFR2, DHODH, DHPS, DHRS1, DHRS11, DHRS12, DHRS13, DHRS3, DHRS4,
DHRS4L2, DHRS7, DHRS7B, DHRS9, DHRSX, DHTKD1, DHX15, DHX16, DHX29, DHX30, DHX32, DHX33, DHX34, DHX35, DHX36, DHX37, DHX38, DHX40, DHX57, DHX58, DHX8, DHX9, DIABLO, DIAPH1, DIAPH2,
DIAPH3, DICER1, DIDO1, DIMT1, DIO1, DIO2, DIO3, DIP2A, DIP2B, DIP2C, DIPK1A, DIPK1B, DIPK1C, DIPK2A, DIRAS1, DIRAS2, DIS3, DIS3L, DIS3L2, DISC1, DISP1, DISP2, DISP3, DIXDC1, DKC1,
DKK3, DKKL1, DLAT, DLD, DLEU1, DLG1, DLG2, DLG3, DLG4, DLG5, DLGAP1, DLGAP2, DLGAP3, DLGAP4, DLGAP5, DLK2, DLL1, DLL4, DLST, DLX1, DLX2, DLX3, DLX4, DLX5, DLX6,
DMAC2, DMAC2L, DMAP1, DMBX1, DMC1, DMD, DMGDH, DMPK, DMRT2, DMRT3, DMRTA1, DMRTA2, DMTF1, DMTN, DMWD, DMXL1, DMXL2, DNA2, DNAAF1, DNAAF10, DNAAF11, DNAAF19, DNAAF2, DNAAF3, DNAAF4,
DNAAF5, DNAAF8, DNAAF9, DNAH10, DNAH10OS, DNAH14, DNAH17, DNAH2, DNAH3, DNAH5, DNAH7, DNAH9, DNAI1, DNAI3, DNAI4, DNAI7, DNAJA1, DNAJA2, DNAJA3, DNAJB1, DNAJB11, DNAJB12, DNAJB13, DNAJB14, DNAJB2,
DNAJB4, DNAJB5, DNAJB6, DNAJB8, DNAJB9, DNAJC1, DNAJC10, DNAJC11, DNAJC13, DNAJC14, DNAJC16, DNAJC17, DNAJC18, DNAJC19, DNAJC2, DNAJC21, DNAJC22, DNAJC24, DNAJC25, DNAJC25-GNG10, DNAJC27, DNAJC28, DNAJC3, DNAJC30, DNAJC4,
DNAJC5, DNAJC6, DNAJC7, DNAJC8, DNAJC9, DNAL1, DNAL4, DNASE1, DNASE1L1, DNASE1L2, DNASE1L3, DNASE2, DNER, DNHD1, DNLZ, DNM1, DNM1L, DNM2, DNM3, DNMBP, DNMT1, DNMT3A, DNMT3B, DNMT3L, DNPEP,
DNPH1, DNTTIP1, DNTTIP2, DOC2A, DOC2B, DOCK1, DOCK10, DOCK11, DOCK2, DOCK3, DOCK4, DOCK5, DOCK6, DOCK7, DOCK8, DOCK9, DOHH, DOK1, DOK3, DOK4, DOK5, DOK6, DOK7, DOLK, DOLPP1,
DONSON, DOP1A, DOP1B, DORIP1, DOT1L, DPAGT1, DPCD, DPEP2, DPF1, DPF2, DPF3, DPH1, DPH2, DPH3, DPH5, DPH6, DPH7, DPM1, DPM2, DPM3, DPP3, DPP4, DPP6, DPP7, DPP8,
DPP9, DPY19L1, DPY19L3, DPY19L4, DPY30, DPYD, DPYS, DPYSL2, DPYSL3, DPYSL4, DPYSL5, DQX1, DR1, DRAM1, DRAM2, DRAP1, DRAXIN, DRC10, DRC12, DRC2, DRC3, DRC4, DRC5, DRC7, DRC8,
DRC9, DRD1, DRD2, DRD4, DRG1, DRG2, DRGX, DROSHA, DSC2, DSC3, DSCC1, DSE, DSG2, DSN1, DSP, DST, DSTN, DSTYK, DTD1, DTD2, DTL, DTNA, DTNB, DTNBP1, DTWD1,
DTWD2, DTX2, DTX3, DTX3L, DTX4, DTYMK, DUOX1, DUOXA1, DUS1L, DUS2, DUS3L, DUS4L, DUSP1, DUSP10, DUSP11, DUSP12, DUSP13B, DUSP14, DUSP15, DUSP16, DUSP18, DUSP2, DUSP22, DUSP23, DUSP28,
DUSP3, DUSP4, DUSP5, DUSP6, DUSP7, DUSP8, DUSP9, DUT, DUX4, DVL1, DVL2, DVL3, DXO, DYDC1, DYM, DYNC1H1, DYNC1I1, DYNC1I2, DYNC1LI1, DYNC1LI2, DYNC2H1, DYNC2I1, DYNC2I2, DYNC2LI1, DYNLL1,
DYNLL2, DYNLRB1, DYNLRB2, DYNLT1, DYNLT2, DYNLT2B, DYNLT3, DYNLT4, DYNLT5, DYRK1A, DYRK1B, DYRK2, DYRK3, DYRK4, DZANK1, DZIP1, DZIP3, E2F1, E2F2, E2F3, E2F4, E2F5, E2F6, E2F7, E2F8,
E4F1, EAF1, EAF2, EAPP, EARS2, EBAG9, EBF2, EBF3, EBF4, EBI3, EBNA1BP2, EBP, EBPL, ECD, ECE1, ECE2, ECEL1, ECH1, ECHDC1, ECHDC2, ECHDC3, ECHS1, ECI1, ECI2, ECM1,
ECPAS, ECSIT, ECT2, EDA, EDARADD, EDC3, EDC4, EDEM1, EDEM2, EDEM3, EDF1, EDN1, EDN2, EDRF1, EEA1, EED, EEF1A1, EEF1A2, EEF1AKMT1, EEF1AKMT2, EEF1AKMT3, EEF1AKMT4, EEF1AKMT4-ECE2, EEF1B2, EEF1D,
EEF1E1, EEF1E1-BLOC1S5, EEF1G, EEF2, EEF2K, EEF2KMT, EEFSEC, EEIG1, EEIG2, EEPD1, EFCAB10, EFCAB11, EFCAB12, EFCAB13, EFCAB14, EFCAB5, EFCAB6, EFCAB7, EFCC1, EFEMP2, EFHB, EFHC1, EFHD1, EFHD2, EFL1
